Organism: Homo sapiens
Source: Enrichr library Rummagene transcription factors
Set type: gene sets mined from supplementary tables of open-access papers
Resource: https://rummagene.com/

Genes (47):
- A2M (alpha-2-macroglobulin)
- ALDH1A1 (aldehyde dehydrogenase 1 family member A1)
- CCT6B (chaperonin containing TCP1 subunit 6B)
- CD14 (CD14 molecule)
- CD160 (CD160 molecule)
- CDC25A (cell division cycle 25A)
- CDK1 (cyclin dependent kinase 1)
- CHKA (choline kinase alpha)
- CHPF2 (chondroitin polymerizing factor 2)
- COMT (catechol-O-methyltransferase)
- COX6C (cytochrome c oxidase subunit 6C)
- DNAJC12 (DnaJ heat shock protein family (Hsp40) member C12)
- EGLN2 (egl-9 family hypoxia inducible factor 2)
- ENO3 (enolase 3)
- ETV1 (ETS variant transcription factor 1)
- F2R (coagulation factor II thrombin receptor)
- FBXW7 (F-box and WD repeat domain containing 7)
- GABARAPL1 (GABA type A receptor associated protein like 1)
- GABARAPL3 (GABA type A receptor associated protein like 3 (pseudogene))
- GPRC5C (G protein-coupled receptor class C group 5 member C)
- HMGCL (3-hydroxy-3-methylglutaryl-CoA lyase)
- HOMER2 (homer scaffold protein 2)
- HSPA5 (heat shock protein family A (Hsp70) member 5)
- IRS1 (insulin receptor substrate 1)
- MAFF (MAF bZIP transcription factor F)
- NAPA (NSF attachment protein alpha)
- NFKBIA (NFKB inhibitor alpha)
- NFYB (nuclear transcription factor Y subunit beta)
- OSM (oncostatin M)
- PEX14 (peroxisomal biogenesis factor 14)
- PEX19 (peroxisomal biogenesis factor 19)
- PKLR (pyruvate kinase L/R)
- PLEK (pleckstrin)
- PLK1 (polo like kinase 1)
- POSTN (periostin)
- QDPR (quinoid dihydropteridine reductase)
- RASA1 (RAS p21 protein activator 1)
- SAMD9L (sterile alpha motif domain containing 9 like)
- SLC20A1 (solute carrier family 20 member 1)
- SNAPC5 (small nuclear RNA activating complex polypeptide 5)
- SNRPD1 (small nuclear ribonucleoprotein D1 polypeptide)
- STAT1 (signal transducer and activator of transcription 1)
- STAT2 (signal transducer and activator of transcription 2)
- TP53 (tumor protein p53)
- TRAF2 (TNF receptor associated factor 2)
- TRAK2 (trafficking kinesin protein 2)
- ZNF185 (zinc finger protein 185 with LIM domain)

Gene list: PMC8724844-bt-30-1-98-supple2.xlsx-Hallmark pathways-EGR1 EGR1
Study: PMC8724844
